Set: Kruppel-like Factor 6 Signaling in Prostate Cancer
Species: Homo sapiens
Database: Enrichr library Elsevier Pathway Collection
Set type: genes taking part in a curated pathway
Resource: http://www.transgene.ru/disease-pathways/

Genes (9):
- ATF3 (activating transcription factor 3)
- CCND1 (cyclin D1)
- CDH1 (cadherin 1)
- CDKN1A (cyclin dependent kinase inhibitor 1A)
- EP300 (EP300 lysine acetyltransferase)
- HDAC3 (histone deacetylase 3)
- JUN (Jun proto-oncogene, AP-1 transcription factor subunit)
- KLF6 (KLF transcription factor 6)
- VEGFA (vascular endothelial growth factor A)
